Organism: Canis lupus familiaris
Source: Gene Ontology annotations
Aspect: molecular function
Evidence codes: IBA biological aspect of ancestor; IEA electronic annotation

Genes annotated directly (2):
- LOC477562: enables, IEA; IBA
- PRODH2: enables, IEA

GO term: proline dehydrogenase activity
Catalysis of the reaction: L-proline + a quinone = (S)-1-pyrroline-5-carboxylate + a quinol + H+.
Identifier: GO:0004657
Synonyms: proline oxidase activity
Parent terms: is a oxidoreductase activity, acting on the CH-NH group of donors, quinone or similar compound as acceptor
